extracellular vesicle
Canis lupus familiaris, Gene Ontology annotations

Any vesicle that is part of the extracellular region.

Identifier: GO:1903561
Parent terms: is a vesicle; is a extracellular membrane-bounded organelle
Child terms with annotated genes: extracellular exosome (94); prominosome (2); microvesicle (2)
Aspect: cellular component
Evidence codes: IBA biological aspect of ancestor; IEA electronic annotation; ISS sequence or structural similarity

Genes annotated directly (4):
- APOE (apolipoprotein E): located in, ISS; IEA
- APOA5 (apolipoprotein A5): is active in, IBA | located in, IEA
- APOA1 (apolipoprotein A1): is active in, IBA | located in, IEA
- APOA4 (apolipoprotein A4): is active in, IBA | located in, IEA

Genes annotated directly: located in, IEA (6):
PHOSPHO1, SLC11A2, HEXD, ARRDC4, ARRDC1, HAS2

Further genes annotated to more specific terms (97):
BPIFA2, ELAPOR1, AQP2, VASN, EPCIP, GARS1, GGT6, RAB11A, SERPINE1, S100A12, SLC5A12, MAN1A1, SLC30A3, NSUN2, ANPEP, SERPINA5, TKT, PKHD1, GPRC5B, ITM2B, CFAP70, CST6, ERMN, SCNN1B, S100P,
C8G, AHNAK, ADAM15, GPRC5D, ABCB6, CFB, SLC5A5, BPIFB1, FASLG, S100A9, CD9, PRR27, FN1, CD22, SRI, ITM2C, CLTRN, PKD2, NUCB2, KCNMA1, LOC119877882, CLTC, XPNPEP2, MAN1C1, LOC474938,
TMEM98, CD70, LOC119881359, GPRC5C, MAN1A2, C11orf52, PMEL, ITGA2B, SLC26A4, BHMT, CUBN, MB, BAG6, PWWP3B, QSOX1, HNRNPA2B1, AQP1, MXRA5, AGO2, CD63, C2, SLC9A3, SNX18, CLTCL1, ANXA1,
PRELP, PLAA, CD47, SCNN1G, EGF, ACE, MYOC, SLC5A8, PGK2, TAB3, CD86, RAP2B, SLC12A3, TSG101, NAGLU, PROM1, GPRC5A, AP3B1, A0A8I3N5L4, NUCB1, SCNN1A, PROM2
